Organism: Homo sapiens
Source: Rat Genome Database disease ontology annotations
Evidence codes: IAGP association of genotype and phenotype

Genes annotated directly (1):
- VMA12 (vacuolar ATPase assembly factor VMA12): IAGP from ClinVar; IAGP from OMIM; IAGP from ClinVar PMID:25741868; 1 more

Disease: congenital disorder of glycosylation type IIp
A congenital disorder of glycosylation type II that has material basis in an autosomal recessive mutation of the TMEM199 gene on chromosome 17q11.2.
Identifier: DOID:0070268
Synonyms: carbohydrate deficient glycoprotein syndrome type IIp; CDG2P; CDG IIp; CDGIIp; CDG syndrome type IIp; congenital disorder of glycosylation type 2P
Parent terms: is a congenital disorder of glycosylation type II; is a autosomal recessive disease
